GO term: UUC codon-amino acid adaptor activity
Species: Nakaseomyces glabratus CBS 138
Database: Gene Ontology annotations
Description: A triplet codon-amino acid adaptor activity that recognizes a UUC codon.
Identifier: GO:0033402
Synonyms: TTC codon-amino acid adaptor activity
Parent terms: is a triplet codon-amino acid adaptor activity
Aspect: molecular function
Evidence codes: ISM sequence model; ISO sequence orthology

Genes annotated directly (7):
- tF(GAA)1 (tRNA-Phe): enables, ISM PMID:9023104
- tF(GAA)2 (tRNA-Phe): enables, ISM PMID:9023104
- tF(GAA)3 (tRNA-Phe): enables, ISM PMID:9023104
- tF(GAA)4 (tRNA-Phe): enables, ISM PMID:9023104
- tF(GAA)5 (tRNA-Phe): enables, ISM PMID:9023104
- tF(GAA)6 (tRNA-Phe): enables, ISM PMID:9023104
- tF(GAA)7mt: enables, ISM PMID:9023104; ISO PMID:12527359
